Organism: Candida parapsilosis CDC317
Source: Gene Ontology annotations
Aspect: molecular function
Evidence codes: IEA electronic annotation

Genes annotated directly (1):
- CPAR2_808760: enables, IEA

GO term: signal recognition particle binding
Binding to a signal recognition particle.
Identifier: GO:0005047
Parent terms: is a ribonucleoprotein complex binding
